ZNF343 (zinc finger protein 343)
Homo sapiens, ChEA3 tissue library, innate immunity

Content: genes co-expressed with the factor in samples of this tissue

Co-expressed genes (300):
PPP2R1B, EPM2A, RCE1, SCAMP3, PCBD1, XXBAC-BPG181M17.5, SRD5A3, UBXN8, EMC7, IDNK, PSMG2, UTP3, SNAPC5, RRAS, THAP7, TMA16, NOP16, SUMF2, INTS15, SHLD3, SMUG1, CLYBL, ERG28, BSG, TATDN1,
CWC15, SMIM7, BOLA2B, ALG1, AC104532.2, ZHX1-C8orf76, HCG4P5, HMGN2P4, RNF121, VAMP3, SLC35B1, MAP10, CSTF1, FAM174C, ZBTB49, TIMM10B, RP11-1021N1.1, PDCD2L, NSUN4, LRRC47, AC018755.18, SDR39U1, TOR1A, UQCR10, STRA13,
WDFY1, ING2, G6PC3, HEATR3, INHCAP, ZNF708, TNNI2, GLYCTK, NAXE, ATG4C, MED31, ARV1, ALDH1B1, RNASEL, UBA3, RARS1, NTNG1, NCBP2AS2, TMED4, ANKRD39, NUDT8, TMEM35B, PPIB, FDX2, MED8,
SIGLEC17P, FKBP7, MAIP1, IMP3, NPAT, ALDH4A1, VPS33B, DRG2, HSPA14, HGH1, RPP14, PMS2P4, UBE2L5, TTI1, LAIR1, PREB, TMEM14B, SETD9, ISCU, COQ8B, ABHD14A-ACY1, SUGT1P3, TXNDC9, LSM2, C2orf69,
THAP4, LRPAP1, CCDC7, ECHS1, IER3IP1, PPP1CA, C19orf25, SIGLEC7, DUSP28, EIF1AY, DPCD, GOT2, ADK, AMDHD1, TSLIG2, EDEM2, PCGF1, TOMM6, SPATA20, PSMD7, C9orf85, ZNF35, GOPC, PNPLA3, AAMP,
IVNS1ABP, IFI27L1, STX16, POLR2H, GTF2H1, CDK2AP2, CNNM3, RAB8A, HINT2, MTCO1P15, MPC1, PIP5KL1, C15orf61, CYB5R1, TMSB4XP4, IGHMBP2, KDSR, COMMD2, ABCC6P1, DEPDC7, ERCC3, STBD1, TMEM42, MRPL9, TCEAL1,
FDX1, CCDC107, DCTPP1, ZNF713, SLC35E4, ZNF43, PFDN2, DEMA1, ABHD13, CDIP1, DPH3, PMS1, RP11-613M10.9, MTBP, SH3RF2, LSM4, ZMYND12, VSIG10L, PANK2, ANOS2P, HIBCH, MARK2, EGLN1P1, AIF1, MAN2B2,
AC000367.1, CTSO, ATP6V1E1, LRRC37A5P, PSMD13, CRIPT, LIN54, POLDIP2, IGKV1-33, RPS19BP1, CEP43, SLC35D1, MS4A4A, ANGEL1, BCKDHA, MRS2, R3HCC1L, TPCN2, CTSV, MOK, SIGLEC11, MESD, MRGPRF, MBIP, ACTR1B,
CTDSPL2, RP11-20I23.3, SNHG33, CREG1, C11orf58, LSM1, TMBIM6, DZANK1, PIGBOS1, UNC50, AP1S1, GRWD1, IGKV1-12, SWSAP1, AC027612.6, GLRX3, RMDN2, HSD17B1, HCCS, SDF2, GPR108, IGKV3D-15, GLB1, LPCAT4, FAF2,
CRLF3, YKT6, QPCT, SDHAP3, PIP4P2, SLC39A9, IGFBP6, MRPL32, ZDHHC21, TXNDC12, SERGEF, TAF12, ARFRP1, BOLA2, LAMTOR1, ANKRA2, DPP3, MIPEPP3, PCYOX1, HAGHL, POMC, RP11-599B13.6, MMGT1, HCFC1R1, POLM,
URI1, ZNF420, CHIC2, ARL16, PIGF, MED29, NDUFAF6, SRPRA, TAPBPL, RP11-43F13.1, NTAQ1, ABCC11, ELAC2, CCDC106, RP11-77K12.1, TMEM143, HTR7P1, C1orf74, IGKV1-27, CCDC25, CFAP68, ATP6V1G1, CTSA, SLC66A3, LACTB2,
ZNF398, MTND2P29, SDHA, HYAL2, USP38, SELENOT, TRMT112, CAMKK1, PIK3R1, FKBP1C, PRPS2, CTD-3092A11.1, AIG1, MED18, ZNF767P, PGA3, CDA, SCIMP, ELOVL1, CRCP, ZMYND10, PMVK, SPIN2B, PDK3, ZNF85
